Cell type: Alveolar epithelial progenitor cell, Lung
Species: Homo sapiens
Database: CellMarker 2.0
Papers: Regeneration of the lung alveolus by an evolutionarily conserved epithelial progenitor. Nature 2018 (PMID 29489752)
Tissue: Lung
Condition: normal

Marker genes (1):
- TM4SF1 (transmembrane 4 L six family member 1): experiment (PMID 29489752)
